Organism: Canis lupus familiaris
Source: miRDB v6.0
Method: targets predicted by MirTarget, scored from 50 to 100; a score above 80 is most likely real

Predicted targets, score 80 to 90 (4):
- COL5A3 (collagen type V alpha 3 chain)
- ERAP2 (endoplasmic reticulum aminopeptidase 2)
- ERC2 (ELKS/RAB6-interacting/CAST family member 2)
- MCRS1 (microspherule protein 1)

Predicted targets, score 90 to 100 (2):
- CYSLTR2 (cysteinyl leukotriene receptor 2)
- SH3PXD2B (SH3 and PX domains 2B)

Transcript models since retired from RefSeq, score 80 or more (21):
- XM_014107638
- XM_014107642
- XM_014122322
- XM_014122321
- XM_014107640
- XM_014122318
- XM_014122319
- XM_014122316
- XM_014107634
- XM_005641676
- XM_014107637
- XM_014107636
- XM_005636878
- XM_014107641
- XM_014107635
- XM_014118376
- XM_014122317
- XM_014108461
- XM_014114051
- XM_005629428
- XM_014108460

microRNA: cfa-miR-139
